# positive regulation of membrane hyperpolarization (GO:1902632)

Organism: Rattus norvegicus
Source: miEAA, GO Annotations indirect mature

microRNAs (1):
rno-miR-135a-5p
